# podosome core (GO:0061825)

Organism: Mus musculus
Source: miEAA, GO Annotations indirect mature

microRNAs (1):
- mmu-miR-340-5p
